Organism: Mus musculus
Source: MSigDB 2026.2.Mm, Mammalian Phenotype Ontology

Members (34):
Anks6 Odad2 Cep290 Adcy9 Mybphl Dnaaf3 Fuz Psme4 Ehbp1l1 Tbc1d32 Ift27 Brd2 Flvcr2 Dnah11 Ccdc39 Dnai1 B9d2 Drc1 Setd5 Trappc9 Cmip Sh3pxd2a Pdgfra Plxnd1 Cfap53
Adamts3 Tent5c Prmt7 Cog6 Celf4 Daw1 Tulp4 Dnah5 1700067K01Rik

Gene list: MP_DUAL_INFERIOR_VENA_CAVA
presence of two inferior vena cavae, often resulting from the persistence of both supracardinal veins during development; the two structures may be symmetric or asymmetric but typically join together at the renal vein
Exact source: MP:0011683
